Organism: Homo sapiens
Source: DisGeNET, all sources
Class: Disease or Syndrome

Score 0.3 or more (1):
CYP24A1

Score 0.1 to 0.3 (87):
CASR, CLCN5, VDR, SLC34A1, APRT, AGXT, RGS14, CLDN16, AR, ATP6V1B1, SLC3A1, SLC7A9, DGKH, GRHPR, CLDN19, ACVRL1, ABCC6, ATP7B, BRCA2, CACNA1D, SERPINH1, CDKN1C, CTH, CTNS, CYP27A1,
ELN, ENG, FBN1, FOXG1, G6PC1, SLC37A4, GDF2, GNAS, GTF2I, HGD, HLA-DRB1, HPRT1, HSPG2, IGF2, KCNQ1, KRT17, LIMK1, SMAD4, MECP2, OCRL, PLCD1, PLG, PPM1B, PTH, RFC2,
SI, SLC1A1, SLC12A1, SPP1, CDKL5, STXBP1, HNF1B, UMOD, CLIP2, BAZ1B, AIP, USP8, NHERF1, GABBR2, GTF2IRD1, PREPL, AGPAT2, KCNQ1OT1, NTNG1, CLDN14, VAX2, SETBP1, BSCL2, TBL2, CYFIP2,
BTNL2, CDH23, NOD2, CDC73, ARMC5, CAMKMT, ANTXR1, MGME1, ADAMTSL1, SLC34A3, H19, H19-ICR

Score below 0.1, mostly text-mined (154):
CCL2, TRPV5, SLC26A6, AMBP, MGP, SLC2A9, ALB, ALPL, F2, SIRT3, ATP12A, ATP4A, CALCR, CDH1, CLC, FN1, LCN2, MMP9, SLC4A1, XDH, SLC13A2, KL, RAPGEF5, APPBP2, SLC2A6,
ORAI1, SLC36A1, ADRA1A, ADRA2B, AHSG, KLK3, AQP1, ATP2B2, BGLAP, BRS3, BTF3P11, CAD, CAPN1, CD14, CHD1, CLCN7, CRYZ, CYP3A5, DEFB1, DMD, EDNRA, EEF1A1, ENO1, FOXO1, FLNA,
MTOR, GABPA, GLI2, GNRH1, GPR42, GPX1, GRPR, GSTM1, GSTT1, HGF, HMGB1, HPR, HSPA4, HSP90AA1, IL1A, IL1B, IL1RN, IL6, INSM1, LRP2, LRPAP1, MTNR1A, MUC4, NFE2L2, NOS3,
TNFRSF11B, PBX1, PDE1A, PHEX, PIK3CA, PIK3CB, PIK3CD, PIK3CG, PKD1, PKD3, PODXL, POU2AF1, PPARG, PRKCA, PRKCB, MAPK8, SCN10A, SLC5A2, SSTR4, TCF7L2, TFF2, TFF3, TGFB1, TLR3, TNF,
TPSAB1, UGT1A, VIM, BEST1, LAT2, TBX18, FGF23, DGKD, LPAR2, XPR1, ABCG2, SLCO1B1, CXCR6, SLC26A1, MLXIP, MMRN1, SIRT1, HPGDS, HIPK2, LINC00339, MYLIP, NOX4, ATP6V0A4, PRKAG2, HAO1,
UGT1A1, FAM20A, ADI1, CARMIL1, ACKR3, SHROOM3, IGAN1, TPSB2, ITPKC, MED25, PRRT2, NLRP3, SLC22A12, PPARGC1B, NRK, MARCHF8, HOXA11-AS, WDR72, MIF-AS1, PFN3, UOX, MIR155, MIR22, PLIN5, MIR20B,
NCF1, CHCHD4P4, INMT-MINDY4, EMSLR

Disease: Nephrolithiasis
UMLS: C0392525
